Glucose
Homo sapiens, Harmonizome dataset MW Enzyme Metabolite Associations

An aldohexose used as a source of energy and metabolic intermediate. (Chemical Entities of Biological Interest Ontology, CHEBI_17234)

Link: https://www.kegg.jp/entry/C00031
Set type: metabolite
Association: protein-metabolite associations from low-throughput or high-throughput metabolomics studies
Measurement: association by data aggregation

Genes (26):
- B4GALT1 (beta-1,4-galactosyltransferase 1)
- MOGS (mannosyl-oligosaccharide glucosidase)
- G6PC2 (glucose-6-phosphatase catalytic subunit 2)
- AGL (amylo-alpha-1,6-glucosidase and 4-alpha-glucanotransferase)
- G6PC3 (glucose-6-phosphatase catalytic subunit 3)
- AKR1B10 (aldo-keto reductase family 1 member B10)
- GBA3 (glucosylceramidase beta 3 (gene/pseudogene))
- B4GALT2 (beta-1,4-galactosyltransferase 2)
- HK1 (hexokinase 1)
- GANAB (glucosidase II alpha subunit)
- LALBA (lactalbumin alpha)
- MGAM (maltase-glucoamylase)
- GLB1 (galactosidase beta 1)
- TREH (trehalase)
- HK2 (hexokinase 2)
- GAA (alpha glucosidase)
- GCK (glucokinase)
- G6PC1 (glucose-6-phosphatase catalytic subunit 1)
- GLA (galactosidase alpha)
- GBA2 (glucosylceramidase beta 2)
- GALM (galactose mutarotase)
- SI (sucrase-isomaltase)
- GBA1 (glucosylceramidase beta 1)
- AKR1B1 (aldo-keto reductase family 1 member B)
- HK3 (hexokinase 3)
- LCT (lactase)
